SLR26
Homo sapiens, Harmonizome dataset CCLE Cell Line Gene CNV Profiles

cell line derived from kidney (Cancer Cell Line Encyclopedia)

Set type: cell line
Association: gene-cell line associations by copy number variation of gene across cell lines
Measurement: copy number variation by microarray

High copy number (340):
LY86-AS1, GNG7, LY86, BCYRN1, FER, EVA1A, SULT2B1, LINC01023, MED26, TSSK1B, YTHDC2, RAB9BP1, GPR150, RFESD, LINC01554, FAM81B, SPATA9, GLRX, RHOBTB3, ELL2, CAST, ERAP2, ERAP1, LIX1, RIOK2,
RGMB-AS1, PCSK1, LNPEP, LOC100289230, CHD1, LOC100289673, MAN2A1, PJA2, PHAX, SPMIP10, REEP5, SRP19, DCP2, TMED7-TICAM2, TMED7, TICAM2, FEM1C, TSLP, GIN1, PPIP5K2, NUDT12, KCNN2, GRAMD2B, ADAMTS3, SLC25A46,
ARSK, EPB41L4A-AS2, MIR583, SNORA13, EPB41L4A-AS1, FAM174A, LOC100133050, RGMB, ALDH7A1, ST8SIA4, NREP-AS1, SLCO4C1, APC, SLCO6A1, SNCAIP-AS3, PPIC, LOC100505841, PRDM6, SNCAIP, SNX24, FBXL17, MARCHF3, C5orf63, LMNB1, STARD4,
MACIR, DTWD2, HSD17B4, FAM170A, ZNF474, SRFBP1, TNFAIP8, FTMT, PRR16, CCDC112, PGGT1B, TMEM232, NR3C2, SKIC3, ARL14EPL, WDR36, EPB41L4A, CEP120, CSNK1G3, SNX2, ZNF608, ATG12, CDO1, PAM, DMXL1,
LOX, SEMA6A, LVRN, NREP, EFNA5, STARD4-AS1, B3GALT5, MCC, CAMK4, LINC00992, AP3S1, SH3BGR, LCA5L, GET1, B3GALT5-AS1, PSMG1, BRWD1-AS1, HMGN1, AMY2A, ANKRD30A, BRWD1, PGAP1, CCDC150, LOC100130452, ASNSD1,
SLC40A1, NEMP2, INPP1, GLS, MFSD6, STAT1, OSGEPL1, ORMDL1, C2orf66, PMS1, FOXD4, ZNG1A, DOCK8-AS1, STK17B, GTF3C3, NABP1, STAT4, SP5, LINC01124, TP53TG3D, WDR75, HSPE1, SF3B1, HSPD1, COQ10B,
MOB4, HSPE1-MOB4, HIBCH, COMMD10, DNAH7, MARS2, CAVIN2, AKAP19, PCGEM1, GAD1, GORASP2, METTL8, DCAF17, COL3A1, MIR3606, MIR1245B, MIR1245A, ZNF10, NAB1, MSTN, TRIM36, DMRT2, RFTN2, CWC22, SLC39A10,
HECW2, TMEFF2, MYO1B, TLK1, CYBRD1, LOC100133091, MYO3B, ZNF268, TTC3, DIRC1, DMRT3, MIR3129, MIR1258, ZNF140, MIR4437, ANKRD44, PLCL1, DMAC1, BOLL, KCNV2, SLC25A12, DYNC1I2, DMRT1, TFPI, NEUROD1,
ITGA4, PUM3, NUP35, DUSP19, VLDLR, VLDLR-AS1, DNAJC10, FRZB, NCKAP1, INSL6, COL5A2, PPP1R1C, ITPRID2, METAP1D, FAM90A1, FAM86FP, CHRNA1, ZNF804A, HAT1, FKBP7, PJVK, PRKRA, TTN, TTN-AS1, CCDC141,
PDE1A, DLX2, DLX1, ITGA6, AK3, MIR101-2, RCL1, CDC37L1, PLPP6, SPATA6L, LOC728554, MIR561, WIPF1, CALCRL, GLIS3-AS1, CERKL, ZSWIM2, SLC1A1, RAPGEF4-AS1, PLEKHA3, RBM45, OSBPL6, CHN1, INSL4, RLN1,
UGT2B15, PDK1, UHRF2, IL33, ATP5MC3, MIR933, GPR155, LNPK, EVX2, HOXD13, MIR1246, LINC01116, UBE2E3, IFT70A, IFT70B, ATF2, TPD52L3, HNMT, RFX3, SCRN3, CIRSR, SP9, LINC01305, SP3, RANBP6,
MIR4665, GLIS3, HOXD11, HOXD9, HOXD10, HOXD12, RAPGEF4, MTX2, FAM171B, HAGLR, MIR10B, HOXD3, HOXD4, HOXD1, HOXD-AS2, HOXD8, FSIP2, PLGRKT, GLDC, MLANA, ERMP1, BRD10, GULP1, SMARCA2, KDM4C,
CDCA7, ZC3H15, OLA1, CD274, PDE11A, OR6B1, OR2F1, PDCD1LG2, MAP3K20-AS1, MAP3K20, HNRNPA3, LOC100130691, MIR3128, NFE2L2, OR2F2, AGPS, RLN2, ITGAV, RIC1, LOC285889, LINC00244, LINC00607, DOCK8, RBM33, PTPRN2,
EMBP1, LINC00308, SHH, TLE6, TLE5, TLE2, SGTA, ZNF556, DIRAS1, THOP1, ZNF555, SLC39A3, ZNF554, ZNF57, ZNF77

Low copy number (492):
GRIA4 LOC440600 NHS MIR4768 RCBTB1 DNAI3 GPC5-AS1 PFKP ROCK1 SLC5A5 BTRC ARGLU1-DT LINC00443 LRP5 GUCY2EP HIF1A F13A1 PPARG MAP9 NOX5 ZFPM2 OCA2 COX4I1 EMC8 ST6GALNAC5
PPP6R3 LRRC8D GALNT5 SIM2 JPH2 C1orf115 PPL DENND4C TET2 MARK1 KRABD5 GRM5 CBR3-AS1 ANKAR MTRNR2L1 CACNG2 MRGPRX1 ARIH1 FSHR SYS1-DBNDD2 SESTD1 PKD1P1 MST1P2 ROBO2 RBMS3
SVIL CROCCP2 PHF20L1 USP36 NBPF22P NOMO2 IP6K3 SFMBT1 CCNH SNORD138 COX7C DCC TMEM161B-DT KCNQ3 MIR9-2 MIR9-2HG MIR4280 NOMO3 MIR3660 TMEM161B CSMD3 CETN3 MIR4696 ATG16L2 LIPT2
RASA1 ABCC6P1 TPBGL MIR326 KLHL35 SNORD15A RPS3 SNORD15B MGC27382 GBP1P1 MEF2C MBLAC2 POLR3G CYTH1 OR2AT4 KCNE3 POLD3 SLCO2B1 OR1N1 OR1N2 OR1L8 OR1J1 OR1J2 OR1J4 OR1L4
OR1L3 OR1L1 RNF169 SERPINH1 ARRB1 MOGAT2 GDPD5 NR2F1 MIR2277 UCP2 UCP3 DNAJB13 COA4 MRPL48 SLC5A12 MIR600 MIR600HG LHX2 CRB2 MIR601 GPR21 STRBP ARRDC3 ARRDC3-AS1 LYSMD3
ZBTB26 ZBTB6 SNORD90 NDUFA8 MORN5 GAPVD1 P2RY6 RELT P4HA3 PGM2L1 SPCS2 CHRDL2 OR1K1 OR5C1 OR1L6 OR1Q1 OR1B1 LHX6 PTGS1 RBM18 MRRF FAM168A LOC283214 DGAT2 GBP6
MAP6 PLEKHB1 THAP12 PDCL RC3H2 RABEPK HSPA5 NEU3 RPL35 WDR38 ARHGEF17 P2RY2 GOLGA1 ARPC5L PPME1 NR5A1 ADGRD2 WNT11 ME3 OLFML2A CPNE8 XRRA1 NR2F1-AS1 NRON PAAF1
KCTD21 MUC15 LOC100129034 C2CD3 KCTD14 MIR4478 ZBTB43 ZBTB34 ANGPTL2 MEGF9 CDK5RAP2 FCHSD2 CLNS1A MIR181B2 MIR181A2 MIR181A2HG OMP AJAP1 ADAM30 MIR4462 AAMDC INTS4 GGTA1P RNU6-16P THRSP
RABGAP1 RAB6A MAPKAP1 AK5 GDPD4 ALG8 NDUFC2-KCTD14 NDUFC2 LOC100288842 PSMD5 SCAI AQP11 RSF1 EMSY B3GNT6 NEK6 NBPF7P REG4 PHGDH EEF1DP3 NOTCH2 AMBP TMEM268 ATP6V1G1 ZNF697
PPP6C KIF12 PSMB7 MIR455 FANCF HSD3B1 CCDC179 GAS2 TSKU RHOV PBX3 FBXW2 GREM1 SCG5 NR6A1 CUTALP MYO7A LRRC32 UVRAG CAPN5 ARHGAP11A AFG2B GATM PHF19 CHAC1
DLL4 VPS18 C5 GPC5 LINC00622 TTLL11 MIR211 POLE3 ALAD HDHD3 BSPRY C9orf43 TNFSF15 SLC46A2 HAO2 LINC00474 RALGPS1 SVIP SPINT1 TERB2 MIR4760 NSMCE3 MIR147A LOC283710 BRINP1
KLF13 GAB2 SLC30A4 COXFA4L3 MIR147B SLC28A2 BLOC1S6 LOC100289656 WHAMMP2 TRAF1 TRIM32 SNORA70C GSN TNFSF8 USP35 CNTRL DISP2 TLR4 PRLH LOC100505478 IGSF5 NARS2 MTMR10 SLC31A2 FKBP15
PRPF4 RNF183 CDC26 RGS3 WDR31 MVB12B SLC17A6 ANO5 FAN1 HSD3B2 WARS2 TBX15 PPP1R14D SORD PAK1 DUOX1 DUOXA2 DUOXA1 ATXN2 PGBD4 EMC7 DUOX2 EMC4 LPCAT4 NUTM1
HMGN2P46 SQOR PHGR1 PAK6 ANKRD63 CCDC9B PAK6-AS1 PLCB2 TRIM69 DSCAM-AS1 STOM WHAMMP1 RPUSD2 KNSTRN IVD MRPL42P5 COL6A3 CHST14 BAHD1 ADGRV1 LRRC8C-DT LRRC8B LRRC8C SLC31A1 FAM225A
LMX1B TMCO5B EXD1 ZNF165 ZSCAN12P1 ACER3 OR2B6 RAB14 PARD3B ZNF204P ZNF391 ZNF184 VN1R10P POM121L2 NOP10 CHRM5 ZNF618 GJD2 ACTC1 ELL3 PIN4P1 DSCAM-IT1 THBS1 BUB1B SRP14
SRP14-DT SERF2-C15ORF63 MIR1282 SERF2 HYPK SERINC4 EIF3J EIF3J-DT CTDSPL2 MIR708 LINC00323 LTK RPAP1 ZFP37 PLAC4 MIR3197 CXXC4 JMJD7 KNL1 SPP1 LOC145845 OR2B2 WHRN PCP4 RAD51-AS1
C15orf62 DNAJC17 RMDN3 ZFYVE19 GCHFR RAD51 STK32A TNS3 INIP SNX30 MIR3942 OIP5-AS1 CHP1 PRSS16 PYURF HERC6 HERC5 PIGY INO80 ZSCAN16 FAM181B AKNA MIR5579 PKNOX1 U2AF1
SLC12A6 NDUFV3 DAB2IP NDUFAF1 TMCO5A LINC02915 H2BC17 H3C12 H2AC17 GPR176 PPBPP2 CXCL3 MIR3143 H4C9 H2AC11 H2BC11 H2AC12 H2BC12 H2AC16 H1-5 WDR76 CATSPER2P1 PDIA3 MFAP1 LCMT2
MAPDA ZSCAN29 TUBGCP4 GOLM2 NAP1L5 FAM13A-AS1 MIR4510 PKD2 ITPKA TYRO3 JMJD7-PLA2G4B PLA2G4B MIR4310 BACE2 H2BC14 H2AC14 H2BC13 LOC100131289 H2AC13 H3C10 H4C11 H2BC15 H4C12 H2AC15 LRRC3
LRRC3-DT CFAP410 ANO3 KRTAP10-3 TSPEAR-AS2 KRTAP10-2 KRTAP10-1 LINC01012 KRTAP10-6 KRTAP10-5 KRTAP10-4 CSNK1A1P1 ZNF770 MIR626 MGA HSP90AB3P LOC441025
